microRNA set: MECP2 and Associated Rett Syndrome
Species: Homo sapiens
Database: miEAA, miRPathDB WikiPathways mature

microRNAs (51):
- hsa-miR-101-3p
- hsa-miR-124-3p
- hsa-miR-125a-5p
- hsa-miR-126-3p
- hsa-miR-133b
- hsa-miR-138-5p
- hsa-miR-141-3p
- hsa-miR-144-3p
- hsa-miR-181c-3p
- hsa-miR-184
- hsa-miR-193a-3p
- hsa-miR-199a-3p
- hsa-miR-19a-3p
- hsa-miR-200a-3p
- hsa-miR-200b-3p
- hsa-miR-203a-3p
- hsa-miR-21-5p
- hsa-miR-22-3p
- hsa-miR-223-3p
- hsa-miR-27a-3p
- hsa-miR-29a-3p
- hsa-miR-29b-3p
- hsa-miR-29c-3p
- hsa-miR-31-3p
- hsa-miR-3162-3p
- hsa-miR-3613-5p
- hsa-miR-3617-5p
- hsa-miR-378b
- hsa-miR-378c
- hsa-miR-378d
- hsa-miR-378e
- hsa-miR-378f
- hsa-miR-378h
- hsa-miR-378i
- hsa-miR-422a
- hsa-miR-4283
- hsa-miR-429
- hsa-miR-4312
- hsa-miR-4638-3p
- hsa-miR-4738-5p
- hsa-miR-604
- hsa-miR-641
- hsa-miR-6816-3p
- hsa-miR-6859-3p
- hsa-miR-708-5p
- hsa-miR-7159-5p
- hsa-miR-7844-5p
- hsa-miR-874-3p
- hsa-miR-892b
- hsa-miR-9-3p
- hsa-miR-99a-5p
